Organism: Homo sapiens
Source: Harmonizome dataset GeneRIF Biological Term Annotations
Set type: biological term
Association: gene-biological term associations from literature-supported statements describing functions of genes
Measurement: association by literature curation

Genes (59):
- APOA1 (apolipoprotein A1)
- APOA2 (apolipoprotein A2)
- APOB (apolipoprotein B)
- APOE (apolipoprotein E)
- ATP8B1 (ATPase phospholipid transporting 8B1)
- ATR (ATR checkpoint kinase)
- BMPR1A (bone morphogenetic protein receptor type 1A)
- BRAF (B-Raf proto-oncogene, serine/threonine kinase)
- BRCA1 (BRCA1 DNA repair associated)
- BRCA2 (BRCA2 DNA repair associated)
- C9orf72 (C9orf72-SMCR8 complex subunit)
- CACNA1C (calcium voltage-gated channel subunit alpha1 C)
- CHAT (choline O-acetyltransferase)
- CHEK1 (checkpoint kinase 1)
- CYP17A1 (cytochrome P450 family 17 subfamily A member 1)
- EDN1 (endothelin 1)
- EMX2 (empty spiracles homeobox 2)
- ERCC2 (ERCC excision repair 2, TFIIH core complex helicase subunit)
- FCER2 (Fc epsilon receptor II)
- FGF5 (fibroblast growth factor 5)
- FLG (filaggrin)
- FMR1 (fragile X messenger ribonucleoprotein 1)
- FTO (FTO alpha-ketoglutarate dependent dioxygenase)
- GH1 (growth hormone 1)
- GJA1 (gap junction protein alpha 1)
- GJA4 (gap junction protein alpha 4)
- GJC1 (gap junction protein gamma 1)
- HMGB1 (high mobility group box 1)
- HNF1A (HNF1 homeobox A)
- HTR2A (5-hydroxytryptamine receptor 2A)
- HTR2C (5-hydroxytryptamine receptor 2C)
- IGF1 (insulin like growth factor 1)
- IL6 (interleukin 6)
- KCNJ11 (potassium inwardly rectifying channel subfamily J member 11)
- KCNN3 (potassium calcium-activated channel subfamily N member 3)
- MARVELD2 (MARVEL domain containing 2)
- MIR143 (microRNA 143)
- MIR145 (microRNA 145)
- MKI67 (marker of proliferation Ki-67)
- MTHFR (methylenetetrahydrofolate reductase)
- MUTYH (mutY DNA glycosylase)
- NF1 (neurofibromin 1)
- NFKB1 (nuclear factor kappa B subunit 1)
- NLRP6 (NLR family pyrin domain containing 6)
- NRG1 (neuregulin 1)
- OSTM1 (osteoclastogenesis associated transmembrane protein 1)
- PLP1 (proteolipid protein 1)
- PTEN (phosphatase and tensin homolog)
- RHOA (ras homolog family member A)
- ROCK1 (Rho associated coiled-coil containing protein kinase 1)
- RTN4 (reticulon 4)
- SFTPC (surfactant protein C)
- SLC4A5 (solute carrier family 4 member 5)
- SPP1 (secreted phosphoprotein 1)
- STAT1 (signal transducer and activator of transcription 1)
- TAPBP (TAP binding protein)
- TNNI2 (troponin I2, fast skeletal type)
- TRB (T cell receptor beta locus)
- ZMPSTE24 (zinc metallopeptidase STE24)

Set: sizes
